# papilloma

Organism: Homo sapiens
Source: Harmonizome dataset HPO Gene-Disease Associations
Set type: phenotype
Association: gene-phenotype associations by mapping disease genes to disease phenotypes
Measurement: association by data aggregation

A cell type benign neoplam that is composed_of epithelial tissue on papillae of vascularized connective tissue. (Human Disease Ontology, DOID_2615)

Genes (29):
- PTEN (phosphatase and tensin homolog)
- KRT16 (keratin 16)
- FCN3 (ficolin 3)
- ECM1 (extracellular matrix protein 1)
- IGHM (immunoglobulin heavy constant mu)
- PORCN (porcupine O-acyltransferase)
- TMC6 (transmembrane channel like 6)
- HRAS (HRas proto-oncogene, GTPase)
- IKBKG (inhibitor of nuclear factor kappa B kinase regulatory subunit gamma)
- TMC8 (transmembrane channel like 8)
- LRRC8A (leucine rich repeat containing 8 VRAC subunit A)
- SDHD (succinate dehydrogenase complex subunit D)
- CD79B (CD79b molecule)
- SDHB (succinate dehydrogenase complex iron sulfur subunit B)
- KLLN (killin, p53 regulated DNA replication inhibitor)
- BLNK (B cell linker)
- IGLL1 (immunoglobulin lambda like polypeptide 1)
- PIK3R1 (phosphoinositide-3-kinase regulatory subunit 1)
- CD79A (CD79a molecule)
- KRT1 (keratin 1)
- DOCK8 (dedicator of cytokinesis 8)
- AKT1 (AKT serine/threonine kinase 1)
- POLH (DNA polymerase eta)
- TCF3 (transcription factor 3)
- KRT9 (keratin 9)
- SDHC (succinate dehydrogenase complex subunit C)
- CXCR4 (C-X-C motif chemokine receptor 4)
- STK4 (serine/threonine kinase 4)
- PIK3CA (phosphatidylinositol-4,5-bisphosphate 3-kinase catalytic subunit alpha)

Link: http://compbio.charite.de/hpoweb/showterm?id=HP:0012740
